Organism: Homo sapiens
Source: DisGeNET, all sources
Class: Neoplastic Process

Score below 0.1, mostly text-mined (7):
- KRAS (KRas proto-oncogene, GTPase)
- MS4A1 (membrane spanning 4-domains A1)
- CD68 (CD68 molecule)
- POMC (proopiomelanocortin)
- MIA (MIA SH3 domain containing)
- CD274 (CD274 molecule)
- KRT20 (keratin 20)

Disease: Undifferentiated Pancreatic Carcinoma
UMLS: C1336861
